# MP_INTESTINAL_INFLAMMATION

Organism: Mus musculus
Source: MSigDB 2026.2.Mm, Mammalian Phenotype Ontology

local accumulation of fluid, plasma proteins, and leukocytes in the intestine

Members (192):
Ccl3, Fndc4, Tff3, Mir10b, Tnfaip8, Tlr2, Nr5a2, Nos3, Ltb, Dsg2, Gpa33, Aqp3, Retnlb, Icam1, Ltbp4, Mst1, Yap1, Relb, Trp53inp1, Il10ra, Wdr41, Ern2, Fem1a, Inava, Spink7,
Atg16l1, Insr, Tbx21, Gatm, Pglyrp4, Mir497, Enpp3, Pls1, Myd88, Dmbt1, Slc5a2, Nod2, Btnl2, Sigirr, Tcf7l2, Anxa1, Cyld, Ptgs1, Mir139, Plg, Rnase4, Scgn, Il25, Nfil3, Tnfaip3,
Nfe2l2, Apoa4, Nlrp12, Il19, Muc13, Il13, Entpd8, Pip4k2c, Oca2, Mbtps1, Zfp148, Runx3, Yipf6, Il17re, Abcc4, Tnfaip8l2, Raph1, Socs1, Jak3, Mep1a, Sirt6, Ccr2, Wipf1, Crlf2, Slc22a4,
Epcam, Tnf, Akr1b8, Tvp23b, Slc24a3, Nek8, Cdh17, Il2, Rorc, Klf5, Vdr, Adamts18, Il2ra, Rag2, Il22, Lpo, Nfkb1, Smtn, Il17b, Ptprk, Dnajc3, Agr2, Slc26a4, Il10, Rnf20,
Gpr15, Slc12a2, Arhgap17, Mir155, Was, Cbfa2t2, Btk, Zranb1, Il22ra2, Pglyrp3, Pglyrp2, Pip, Ccl28, Mmp7, Ccr1, Efs, Foxp3, Pik3cd, Pglyrp1, Il18, Esr2, Gpr35, Tmem258, Trim58, Adamdec1,
Slc44a4, Trpv5, Camk2g, Tlr5, Muc2, Il23a, Lig4, Rnf186, Fhip2b, Tnfaip8l1, Hoxa11os, Col3a1, Lrba, Tnip1, Gimap5, B3gnt6, Tlr9, Tg, Wwtr1, Bpi, Adam17, Il10rb, Tktl1, Rigi, Cuedc2,
Rasa1, Il4, Rc3h1, Smad3, Itgb7, Spdef, Ffar2, Gcnt3, Lypd8, Fpr2, Nfkbid, Il33, Gfus, Ptgs2, Prkcd, Nlrp6, Tgfb1, Prkdc, Tigar, Ereg, Il6, Il6st, Gnai2, Misp, Ace2,
Abcb1a, Nrip1, Il2rg, Clcnka, Inpp5d, Myo1d, Fermt1, Smcr8, St6galnac1, Il17a, Cebpe, Ahr, Pycard, Fam3d, Slc9a8, Tslp, Lgals3

Exact source: MP:0001858
